# AZ1366

Organism: Homo sapiens
Source: DGIdb

Targets (4):
- PARP1 (poly(ADP-ribose) polymerase 1): inhibitor; GuideToPharmacology
- PARP2 (poly(ADP-ribose) polymerase 2): inhibitor; GuideToPharmacology
- TNKS (tankyrase): inhibitor; GuideToPharmacology
- TNKS2 (tankyrase 2): inhibitor; GuideToPharmacology
